GO term: mesenchymal cell proliferation involved in ureteric bud development
Species: Mus musculus
Database: Gene Ontology annotations
Description: The multiplication or reproduction of cells, resulting in the expansion of a mesenchymal cell population of the ureteric bud, that contributes to ureteric bud development.
Identifier: GO:0072138
Parent terms: is a mesenchymal cell proliferation; is a cell proliferation involved in kidney development; part of ureteric bud development
Aspect: biological process
Evidence codes: IMP mutant phenotype

Genes annotated directly (2):
- Gpc3 (glypican 3): involved in, IMP PMID:15925496
- Bmp2 (bone morphogenetic protein 2): involved in, IMP PMID:15925496
